Transcription factor: ASCL3 (achaete-scute family bHLH transcription factor 3)
Species: Homo sapiens
Database: ChEA3, Enrichr query co-occurrence library
Content: the 300 genes that most often appear with the factor in gene lists submitted for enrichment analysis

Co-occurring genes (298):
DLEC1, CPA4, CXCL10, AURKB, CPNE1, BHLHE40, TINAGL1, ADH7, MOCOS, LGALS12, EGR1, CXXC1, HOOK2, NR5A1, FOS, CYP21A2, NCOA3, SLC6A2, LCN2, PSMA7, DDIT4, DDR2, COLEC11, PCDHB16, CSTB,
NPPC, LPAR1, CADPS2, S100G, FGFR1, CYP1A1, RGS18, CELSR1, CACNA1A, NOL3, SERPINB2, TNC, CCL2, GTPBP4, SPDEF, BTF3P11, PTGS2, FOXA1, CRH, PKN1, CD200R1, LGALSL, FANCA, SOAT2, CDH19,
GPX2, HECA, ADIPOQ, TFF2, ATF3, FLT3, LTF, C1QTNF1, PLPPR3, FMO4, VSIG2, ADM, MYB, LOXL2, PPARGC1A, HMOX1, MMP13, LUM, CDKN1A, MRTFA, CD36, MMP25, FOXI1, ALDH3A1, PPP1R1B,
DUSP5, MELTF, PPARG, ANGPTL4, IL1R2, FBF1, CPAMD8, EGR2, TRPM2, KCNMB3, S100A9, MUSK, ID3, MGP, PMEL, SLC13A2, DHX15, GDF15, SGK3, AMPD1, ABCA4, S100A8, NR4A3, CHEK2, DMTF1,
TMC5, GZMA, SCGB1A1, TFCP2L1, WT1, CHD6, GPAT3, PXDN, ADRB1, ALX4, FOXJ1, APOD, KIF20A, PAEP, ANKRD1, NR4A2, SLPI, TRPV4, IL6, ASCL2, POU2F3, ALAS2, SLURP1, EDN1, TFF3,
TTR, POLR2D, PTP4A3, JUN, CXCL2, ABCC8, KCNH4, TSPAN8, KHSRP, SULT1C4, GPRC5A, CCL20, LBP, FABP4, AKR1B10, ADAM8, DUSP4, DPYSL2, IGF1, BIRC5, LY6D, PLA1A, RUNX1, GSTA3, MOGAT1,
TGM5, IFI44, CD69, PDE6H, MYOD1, CD68, MEOX1, AGR2, LRIG1, NR0B2, JCHAIN, DHX8, AGXT, SLITRK2, CREB3L3, DCN, GPD1, PDPK1, TUBA8, EFNA2, MYBPC3, HOOK1, BSND, TSPAN1, POLR1G,
KLKB1, AIRE, NTS, HESX1, ELF3, DGAT2, IL1A, PRKCSH, HEPACAM2, TACR1, CIDEC, PDK4, LPO, ABCB1, DUSP12, PLIN4, CCN2, SLC25A31, RNF183, NLRP6, SLC34A2, USP18, THRSP, COMP, IL7R,
AQP5, IL1B, C1QB, KRT23, ARMC3, SCN7A, FADS1, GSC2, TNFAIP6, ID1, PAX5, PADI4, PADI2, HES2, FZR1, SLC7A5, SCN10A, ACSBG1, TBX21, NR1D1, APEX1, PPL, GATD3, GNMT, SERPINE1,
CEBPE, LAMC2, POSTN, TAC1, GIMAP4, TIMP4, FGFR2, MUC2, CSRP3, PLAT, IDO1, NFIL3, POU1F1, MSLN, MYO1F, C3, ABCC2, CH25H, SPIC, P2RY6, TGFB2, STAT4, FMO1, TRIB3, FNDC7,
IFNA1, FGFBP1, NINJ2, MLF2, PTH, ITGAM, IRF8, SCN5A, CCL4, SLC16A3, SCIN, ADGRE1, IER3, SLC5A7, CIDEA, MYOF, FOSL1, GBX2, COL5A1, CA3, SVEP1, RNF186, GUCY2C, PROK2, CRLF1,
AQP7, POPDC1, SLC5A8, CCL5, ISL1, XDH, NR4A1, MPEG1, NGFR, AMPD3, FOXA2, TGM2, SFRP2, ADH1A, BMP8A, PADI3, PF4, CD207, FOXM1, PGLYRP1, ICAM1, GNPDA1, NEUROG1
